# dipeptidyl-peptidase activity

Organism: Gallus gallus
Source: Gene Ontology annotations
Aspect: molecular function
Evidence codes: IBA biological aspect of ancestor; IEA electronic annotation

Catalysis of the hydrolysis of N-terminal dipeptides from a polypeptide chain.

Genes annotated directly (3):
- DPP8 (dipeptidyl peptidase 8): enables, IEA; IBA
- FAP (fibroblast activation protein alpha): enables, IEA; IBA
- DPP9 (dipeptidyl peptidase 9): enables, IEA; IBA

Genes annotated directly: enables, IEA (4):
CTSC DPP4 PREP DPP7

Identifier: GO:0008239
Parent terms: is a exopeptidase activity
